# abdominal ventral acute muscle 2 founder cell

Organism: Drosophila melanogaster
Source: Alliance of Genome Resources curated wild-type expression

Muscle founder cell that generates an abdominal ventral acute muscle 2 fiber (Cox and Baylies, 2005).

Genes expressed here (2):
- slou (slouch): (embryonic stage 11, immunohistochemistry) PMID:7557389; (embryonic stage 15, in situ reporter) PMID:20708593; 1 more
- Poxm (Pox meso): (embryonic stage 12, immunohistochemistry) PMID:17942482

Identifier: FBbt:01000596
Parent terms: is a muscle founder cell; part of embryonic abdominal segment
